Organism: Homo sapiens
Source: miEAA, miRPathDB GO Cellular component mature

microRNAs (10):
hsa-miR-148a-3p hsa-miR-148b-3p hsa-miR-152-3p hsa-miR-1537-3p hsa-miR-30a-5p hsa-miR-324-3p hsa-miR-451a hsa-miR-610 hsa-miR-6796-5p hsa-miR-7-2-3p

microRNA set: Golgi-associated vesicle
